Organism: Homo sapiens
Source: Enrichr
Each entry lists genes read from a pathway figure of a published paper.

## PMC5526760 F5
Genes: IL10, STAT3, IL10RB, IL10RA, TYK2, JAK1

## PMC7843995 F5
Genes: AR, IL6, MAK, MYC, BCL2, MAPK1, KRAS, VEGFA

## PMC5542021 F1
Genes: ARHGDIA, PAK1, CDH2, CDC42EP4, CDC42EP3, SEPTIN7, CDC42

## PMC5527958 F1
Genes: PTEN, LBR, BRAF, KRAS, MTOR, TYR

## PMC5528296 F2
Genes: PCYT1A, TIGAR, MYC, PTEN, MTOR

## PMC5528312 F2
Genes: MDC1, RNF168, ATM, BRCA1, CHD4, RNF8

## PMC5528350 F1
Genes: XPO5, AGO2, MYC, DROSHA, DGCR8, RAN

## PMC5528412 F1
Genes: INPP4B, RHEB, PI3, PTEN, TSC2, PDK1

## PMC5528541 F9
Genes: SMAD3, PDGFRB, SMAD2, SMAD4, LHX2, PDGFB

## PMC5528615 F1
Genes: NRAS, MET, KRAS, MTOR, EGFR

## PMC5528622 F3
Genes: NRAS, PDGFRB, PTEN, BRAF, EGFR, IGF1R

## PMC5302553 F2
Genes: IL10, ABCA1, LRP1, APOE, GAST, CD47, CALR, MERTK

## PMC5531310 F1
Genes: ACER3, SMPD4, SMPD1, SPHK1, S1PR1, S1PR4, DEGS1

## PMC5531310 F3
Genes: PFKFB3, SLC2A4RG, G6PC3, PFKL, PGAM1, PGAM4

## PMC4791395 F2
Genes: TLR2, MYD88, CD4, MAL, TLR9, TIRAP, TLR4

## PMC5531511 F4
Genes: ITGB2, APC, PATJ, TAFAZZIN, AFP

## PMC5532623 F2
Genes: SRC, STAT3, HGF, MET, CRK

## PMC4134689 F2
Genes: NRAS, CDKN2A, CDK6, CDK4, PTEN, MTOR

## PMC5533789 F6
Genes: TGFB1, HAS2, TNFAIP6, PTX3, IRF7

## PMC7270402 F1
Genes: CD86, IL10, LAG3, APC, CD80, CD28, CTLA4, C2

## PMC5536301 F7
Genes: H6PD, PIGQ, GCLC, GSS, PGLS, PGD, GPI

## PMC5536941 F3
Genes: APC, CCND1, LRP6, LRP5, MMUT

## PMC175791 F10
Genes: LYN, BCR, SYK, SRF, BTK, RHD, CDC42

## PMC5537818 F6
Genes: MYD88, TG, LPL, FAS, APOB

## PMC5538425 F1
Genes: TLR2, TLR1, SYK, TLR9, PAM, CSK, CD14, TLR4

## PMC5538844 F10
Genes: TLR2, MYD88, TRAF6, IRAK1, IRAK4, TLR4

## PMC5539204 F6
Genes: ITGB1, LUM, MMP16, SMOC2, COL22A1, TLN2

## PMC5539260 F7
Genes: SCARA3, SYK, FN1, REL, NOX5, CD46, EGFR

## PMC5539397 F1
Genes: SOX2, RBBP5, TBK1, NANOG, TLR4

## PMC5540157 F1
Genes: SRC, SHH, SMO, SUFU, PTCH1

## PMC5540723 F2
Genes: CD86, APC, CD80, CD28, CTLA4

## PMC5541251 F6
Genes: TF, CDKN1B, CDKN1A, TRF, AIP, ARNT, AHRR, AHR

## PMC3677821 F2
Genes: COMP, SRC, MYC, CSK, SCRIB

## PMC5541427 F1
Genes: PCNA, TFDP1, PLK1, SP2, MYC, ATM, TNF, CDC20

## PMC5806108 F1
Genes: HGF, MET, ATG7, MTOR, ATG5, ATG12

## PMC2840217 F7
Genes: AR, CD2, RB1, CHEK1, NDN, TOP2A, ATM

## PMC7026265 F4
Genes: XBP1, CNPY2, ATF6, EIF2A, ATF4

## PMC5542201 F3
Genes: RHEB, BAD, PTEN, TSC2, TSC1, PDK1

## PMC5542379 F2
Genes: G6PD, G6PDX, GPD2, BCL2, TRIB2, SAMD3, TKT

## PMC5543893 F8
Genes: SMAD3, CEBPB, DACH1, SMAD4, CDKN1A, KRT23


Collection: PFOCR Pathways 2023
